Organism: Homo sapiens
Source: Harmonizome dataset DISEASES Text-mining Gene-Disease Association Evidence Scores
Set type: disease
Association: gene-disease associations from automated text-mining of biomedical literature
Measurement: association by text-mining

Genes (14):
- EPHA7 (EPH receptor A7)
- HOXA5 (homeobox A5)
- BCL11A (BCL11 transcription factor A)
- FUT4 (fucosyltransferase 4)
- NCOA2 (nuclear receptor coactivator 2)
- PAX5 (paired box 5)
- DAPK1 (death associated protein kinase 1)
- PAX2 (paired box 2)
- REL (REL proto-oncogene, NF-kB subunit)
- GPR15 (G protein-coupled receptor 15)
- BCL6 (BCL6 transcription repressor)
- CSF3 (colony stimulating factor 3)
- JAK2 (Janus kinase 2)
- MMP9 (matrix metallopeptidase 9)

Set: mediastinal gray zone lymphoma
